Organism: Caenorhabditis elegans
Source: Gene Ontology annotations
Aspect: molecular function
Evidence codes: IBA biological aspect of ancestor

Genes annotated directly (1):
- F39B2.3 (15-oxoprostaglandin 13-reductase): enables, IBA

GO term: quinone reductase (NADPH) activity
Catalysis of the reaction: 2 a quinone + NADPH + H+ = 2 a 1,4-benzosemiquinone + NADP+.
Identifier: GO:0003960
Synonyms: NADPH:quinone reductase activity
Parent terms: is a NADPH dehydrogenase activity; is a oxidoreductase activity, acting on NAD(P)H, quinone or similar compound as acceptor
